Set: small gtpase mediated signal transduction
Species: Homo sapiens
Database: Harmonizome dataset GO Biological Process Annotations 2015
Description: Any series of molecular signals in which a small monomeric GTPase relays one or more of the signals. (Gene Ontology, GO_0007264)
Link: http://amigo.geneontology.org/amigo/term/GO:0007264
Set type: biological process

Genes (425):
RAB17 RAB3A ULK1 DOK3 ARL14 CHUK RAB5A DIRAS2 DOCK9 REM2 RAB32 RAB19 RHOA ARL8A NET1 ARHGDIG GDI2 FGD1 ARL4C ARHGEF18 RAPGEFL1 ARAP2 RREB1 RAB11B RND1
MAPKAPK2 MAPK1 RIN2 RRAS RAB26 CTNNAL1 MAPK13 MAPKAPK3 MCF2L GRAP G3BP1 RHOU SYNGAP1 RAB24 EPS8 CDC42EP5 ARHGAP29 RASGRF2 IQGAP2 RAB36 ARHGAP18 MAP2K1 RAC3 RASD1 CDKN1A
ARHGEF7 RHOV ABR REM1 GDI1 KALRN MAPK12 RAB3D LRRK1 IFT22 RAC1 ARF6 COL1A2 FAM13A ARHGEF11 ROCK1 CHN2 RALA RASL11A RAB35 ARF3 RAB42 ARF1 ARHGAP1 ARHGEF9
G3BP2 IQGAP3 RAB27B ARFRP1 ARFIP2 DIRAS3 SYDE2 ARL8B RALBP1 RHOBTB1 RAB8B ARHGAP45 RAB40C RAB4A SRGAP1 PLD2 RFXANK TIAM2 RND2 PLK2 RALGPS1 RIT2 RAB34 ARHGAP19 MAPK11
SDCBP STARD13 RASGEF1A RAB10 RALGDS SYDE1 CDK1 RAPGEF4 RAB9B RASGEF1B ARHGAP36 ARAP1 RAB33B ARL4A RRAS2 FARP2 DOCK2 RABL3 FGD4 LIMK1 BRK1 RAB7B TRIO RASGRP4 RABL2B
RAB1B DEPDC7 ABI2 RHOF RALGPS2 CPLANE2 MYO9B RAB5C SHOC2 SHC2 TAGAP GRB2 RAP1A KSR1 ERAS NGEF RASGRF1 CDC42EP4 TAX1BP3 TIAM1 RASGRP3 HACE1 RHOT1 RHEB PLCE1
RAB11A ARHGAP9 ARHGAP12 CDKN2A NKIRAS2 DOCK5 ARHGAP22 LRRK2 RAB7A ARL11 RAB33A ARHGAP32 RAB28 RRAD AIF1 CDK2 ROPN1B RHOD RAB12 RAB6C VAV3 SRC RAB5B RAPGEF5 RAB3C
DOCK1 RAF1 OPHN1 RAB29 RAB27A ARF5 DOK2 RACGAP1 CELSR1 GNA13 YWHAB ARL2 RAB23 RAB2B ARHGAP5 CNKSR1 SGSM3 NCKAP1 ITSN1 MYO9A FAM13B RAB39B CCNA2 RAB18 NF1
GNA12 AGTR1 RASEF ARHGAP44 ARL5B RAPGEF1 DHCR24 IQGAP1 RASL11B VAV2 ARAP3 ARL5C GNB1 RHOB RASGRP1 WASF1 RAB3B RABIF ARHGAP35 SHC1 DOCK11 PIK3R2 CDH13 ROCK2 VAV1
ARL15 RGL3 DOK1 INPP5B TP53 ARHGEF16 RAB6B DLC1 ARHGAP4 ARHGAP10 RRAGC PHACTR4 EDNRA NTRK1 RGL2 DOCK6 RERGL EPS8L2 SHC3 RAB39A MAPK3 RAB8A ARL9 RAB21 RAB1A
YWHAQ ARHGAP23 ARL5A RAPGEF3 RAB22A ARHGAP20 RAPGEF6 CRKL RND3 RAB2A BRAP ECT2 ADRA2A RHOJ RAB31 RHOBTB2 TNK2 NISCH RASL12 RHOG ARL3 CYFIP1 MCF2 ARHGEF1 FGD2
RASGRP2 PLD1 RAB20 RASL10B ARHGAP17 ARL13B RAB40B RASSF1 DAB1 ARL4D RALB MAPKAPK5 RSU1 ARHGEF3 IGF1 ARHGAP11A SRGAP3 DOCK10 AKAP13 RUNDC3A RAB25 DOCK8 ADGRG1 DNAJA3 BCL6
RAB4B RAB40A RB1 GEM RHOC PTH RGS19 SH2D3A RAB6A ARHGEF12 EPS8L1 TRIM23 CHN1 RAB43 TRIP10 RGL4 ARHGEF17 RAB37 RAP2B MAP2K2 DBNL ARHGAP30 RGL1 WASF2 DEPDC1B
RAB14 SIAH2 RAN CDC42EP3 NRAS AGAP3 PARK7 AGAP2 PLEKHG2 GMIP RAB9A RAP2A RAPGEF2 CDC42EP1 ARF4 BCR ARHGAP39 ARHGAP25 DNAJC27 DOCK3 ARHGAP11B DOCK7 KRIT1 FGF2 CHP1
SH2D3C ARL16 RAB40AL RAB41 ARL1 ARHGAP26 RHOBTB3 C15orf62 CDC42 HRAS RALGAPB RASD2 USP8 CFL1 ARHGAP15 ARHGDIA BRAF RERG MRAS VANGL2 ARL10 SRGAP2 ARL6 ARHGAP6 OBSCN
RASGEF1C DOCK4 RABL6 ARHGEF2 LMTK1 DIRAS1 NGF HMOX1 PLEKHG5 A2M ARHGDIB RASL10A SRPRB RHOT2 NKIRAS1 ARHGAP8 IFT27 LAT ARHGAP24 SOS2 ARHGAP33 RTKN RAB15 ARL13A KRAS
STARD8 GRAP2 KNDC1 ARHGAP31 RHOH BCAR3 RAP1B RAB13 RHOQ OCRL ADRB1 RAP2C FGD3 HACD3 RAB30 RAB38 RIT1 MAPK14 RABL2A ELMO1 AGAP1 SOS1 RHEBL1 ARHGEF6 RAC2
